Marmosa lepida: curated Gene Ontology annotations
Source: UniProt-GOA
Evidence codes: ISS sequence or structural similarity

mitochondrial inner membrane (cellular component, GO:0005743)
- MT-CYB (Cytochrome b): located in, ISS
